# Microglial cell, Brain, Glioblastoma

Organism: Mus musculus
Source: CellMarker 2.0
Tissue: Brain
Condition: Glioblastoma

Marker genes (8):
- Aif1 (allograft inflammatory factor 1): experiment (PMID 34857027)
- C1qa (complement component 1, q subcomponent, alpha polypeptide): experiment (PMID 34857027)
- Cx3cr1 (C-X3-C motif chemokine receptor 1): review (PMID 33592194)
- F11r (F11 receptor): experiment (PMID 30764877)
- F4: review (PMID 33592194)
- Itgam (integrin alpha M): review (PMID 33592194)
- Laptm5 (lysosomal-associated protein transmembrane 5): experiment (PMID 34857027)
- Zfp120 (zinc finger protein 120): reported as F80; review (PMID 33592194)

Cell Ontology: CL:0000129
Papers: Comprehensive gene expression meta-analysis identifies signature genes that distinguish microglia from peripheral monocytes/macrophages in health and glioma. Acta neuropathologica communications 2019 (PMID 30764877) | TAMEP are brain tumor parenchymal cells controlling neoplastic angiogenesis and progression. Cell systems 2021 (PMID 33592194) | DropletQC: improved identification of empty droplets and damaged cells in single-cell RNA-seq data. Genome biology 2021 (PMID 34857027)
